Organism: Homo sapiens
Source: Enrichr library Rummagene signatures
Set type: gene sets mined from supplementary tables of open-access papers
Resource: https://rummagene.com/

Labelled up (356):
A2M, ABCA8, ABI3BP, ACOX2, ACTA2, ACTC1, ACTG2, ACTN1, ADAMTS1, ADGRA2, ADH1A, ADH1B, ADH1C, AEBP1, ALDH1A1, ALDH2, ANG, ANLN, ANTXR2, ANXA10, ANXA5, AOC3, APOD, ASF1B, ASPM,
ATP1A2, AURKA, AURKB, AXL, BIN1, BNC2, BUB1B, C1S, C7, CA2, CA9, CALD1, CAMK2N1, CASQ2, CAV1, CAVIN1, CAVIN2, CAVIN3, CCN2, CCNB1, CCNB2, CCND2, CDC20, CDCA5, CDH11,
CDH3, CDS1, CDT1, CEACAM1, CEACAM5, CEACAM6, CEACAM7, CELSR3, CENPM, CEP55, CFD, CKAP2L, CKB, CKS2, CLIC3, CLIP3, CNN1, CNN3, COL15A1, COL16A1, COL1A2, COL3A1, COL5A1, COL6A2, COL6A3,
COLEC12, CORO1C, COX7A1, COXFA4L2, CPXM2, CRH, CRISPLD2, CRYAB, CSRP1, CTSE, CXCL12, CYBRD1, CYGB, CYP1B1, DACT3, DCHS1, DCN, DDR2, DEGS1, DES, DIXDC1, DPT, DPYSL2, DPYSL3, DTL,
DUSP1, EBF1, ECRG4, EDNRA, EEF1A2, EFEMP1, EGR1, EMILIN1, EMP3, EPDR1, ERO1A, ESM1, EVPL, FAM107A, FAM43A, FBLN2, FBLN5, FCRLB, FGF9, FGFR3, FGL2, FHL1, FILIP1L, FLNA, FLNC,
FOXF1, FSCN1, FXYD6, FXYD6P3, GAS1, GAS6, GATA5, GHR, GJB2, GJB6, GNG11, GPT2, GPX3, GSTM1, GSTM5, GYPC, H1-2, HLF, HMGB3, HMMR, HSD17B6, HSPB2, HSPB6, HTRA1, IGFBP3,
IGFBP6, IGSF9, INA, INMT, ISG15, ISLR, ITGA5, ITGA8, ITM2A, ITPR1, JAM2, JAM3, JAZF1, JUP, KCNMB1, KCTD12, KIF20A, KIF2C, KLF2, KLF9, KLHL5, KRT14, KRT16, KRT20, KRT7,
KRT8, LAD1, LAMB2, LDB2, LGALS1, LHFPL6, LIMS2, LMCD1, LMNB2, LMOD1, LUM, MAMDC2, MAP1B, MAP3K20, MAPK13, MCM4, MDK, MEF2C, MELK, MFAP4, MFAP5, MGP, MIF, MMP1, MRGPRF,
MSRB3, MXRA7, MYADM, MYH11, MYL9, MYLK, MYOT, NBEA, NCAPG, NDN, NECTIN4, NEXN, NFIA, NFIB, NR2F1, NUSAP1, NXN, OCIAD2, OLFM1, OLFML1, OLFML3, P2RX1, PAFAH1B3, PALLD, PAM,
PBK, PCLAF, PCOLCE2, PCP4, PDK4, PDLIM3, PEG3, PELI2, PFKFB4, PGM5, PI16, PID1, PLA2G2F, PLAC9, PLEKHO1, PLPP3, PLSCR4, PMP22, PNMA1, PPP1R14A, PPP1R14B, PPP4C, PRC1, PRICKLE2, PROS1,
PRSS8, PRUNE2, PSG1, PSG3, PSG4, PSG6, PSG7, PSG8, PSG9, PTGDS, PTGIS, PTGS1, PTK6, PTPRR, PTTG1, PTTG2, PTTG3P, RAB25, RADX, RAMP1, RANGAP1, RARRES2, RASL12, RBPMS2, REEP1,
RGL1, RGS1, RGS2, RHOJ, RNASE4, RNF150, RRAS, S100A14, S100A9, SACK1H, SBK1, SBSPON, SCARA5, SCNN1G, SDC1, SELENOM, SEMA3F, SERPINA3, SERPINF1, SERPING1, SETBP1, SFRP1, SFRP2, SGCE, SHMT2,
SLC24A3, SLC2A1, SLC6A8, SLC9A9, SLIT2, SMOC2, SMTN, SORBS1, SORBS2, SOX4, SPAG4, SPAG5, SPARC, SPARCL1, SPON1, SPP1, SPRY1, SRPX, STON1, STON1-GTF2A1L, SYNM, TAGLN, TCEAL3, TCEAL5, TCF21,
TCF4, TGFB1I1, THBS2, TIMELESS, TIMP2, TK1, TLCD1, TM7SF2, TMEM119, TMEM158, TMEM54, TMOD1, TOP2A, TPM1, TPM2, TPX2, TRIP13, TSHZ3, TTK, TUBB6, TYMS, UBE2C, UBE2T, UHRF1, VEGFA,
VIM, WDR72, WFDC1, ZBTB16, ZBTB20, ZEB2

Set: PMC9794320-medi-101-e32318-s003.xlsx-Sheet1-343 Remarkable DEGs Were Identified By RRA 111 Up-Regulated DEGs And 232 DEGs
Study: PMC9794320
